# positive regulation of steroid metabolic process

Organism: Homo sapiens
Source: Harmonizome dataset GO Biological Process Annotations 2025
Set type: biological process
Association: gene-biological process associations from curated gene annotations
Measurement: association by literature curation

Any process that activates or increases the frequency, rate or extent of the chemical reactions and pathways involving steroids. (Gene Ontology, GO_0045940)

Genes (8):
- APOA1 (apolipoprotein A1)
- APOE (apolipoprotein E)
- CES1 (carboxylesterase 1)
- CHGA (chromogranin A)
- FSHB (follicle stimulating hormone subunit beta)
- LDLRAP1 (low density lipoprotein receptor adaptor protein 1)
- STARD4 (StAR related lipid transfer domain containing 4)
- SYCP2 (synaptonemal complex protein 2)

Link: http://amigo.geneontology.org/amigo/term/GO:0045940
